regulation of mitochondrial fission
Mus musculus, Gene Ontology annotations

Any process that modulates the rate, frequency or extent of mitochondrial fission. Mitochondrial fission is the division of a mitochondrion within a cell to form two or more separate mitochondrial compartments.

Identifier: GO:0090140
Synonyms: regulation of mitochondrial division
Parent terms: is a regulation of mitochondrion organization; is a regulation of anatomical structure morphogenesis
Regulates: regulates mitochondrial fission
Child terms with annotated genes: positive regulation of mitochondrial fission (25); negative regulation of mitochondrial fission (8)
Aspect: biological process
Evidence codes: IBA biological aspect of ancestor; IDA direct assay; IEA electronic annotation; IMP mutant phenotype; ISO sequence orthology; ISS sequence or structural similarity

Genes annotated directly (9):
- Dhodh (dihydroorotate dehydrogenase): involved in, ISO
- Irgm1 (immunity-related GTPase family M member 1): involved in, IDA PMID:24751652
- Mir539 (microRNA 539): acts upstream of or within, IMP PMID:24710105
- Tmem135 (transmembrane protein 135): involved in, IMP PMID:27863209
- Inf2 (inverted formin, FH2 and WH2 domain containing): acts upstream of or within, ISO
- Myo19 (myosin XIX): involved in, ISS; IEA; ISO
- Stat2 (signal transducer and activator of transcription 2): involved in, ISS; ISO
- Cyrib (CYFIP related Rac1 interactor B): involved in, IMP PMID:29059164; ISS; IEA; ISO
- Marchf5 (membrane associated ring-CH-type finger 5): involved in, ISS; IBA; IEA; ISO

Further genes annotated to more specific terms (29):
4930550C14Rik, Aurka, Bnip3, Dcn, Ddhd1, Ddhd2, Dnm1l, Fis1, Igtp, Irgm2, Kdr, Mapt, Mcu, Mff, Mfn1, Mfn2, Mief1, Mief2, Miso1, Mul1, Pgam5, Pink1, Pparg, Ppargc1a, Prkn,
Rala, Ralbp1, Spire1, Vps35
